Organism: Mus musculus
Source: SMPDB, Enrichment Map gene sets
Note: members projected from human orthologs

Genes (20):
Gamt, Otc, P4ha3, Nos1, Dao, Got1, Slc25a15, Arg1, Cps1, Eprs1, Ckb, Rars2, Ass1, Oat, Gatm, Glud1, Aldh4a1, Asl, Pycr2, Prodh

Pathway: Hyperprolinemia Type II
Identifier: SMP0000360
